# Antigen Processing and Presentation of Endogenous Peptide Antigen via MHC Class I via ER Pathway (GO:0002484)

Organism: Homo sapiens
Source: Enrichr library GO Biological Process 2026
Set type: genes annotated to a Gene Ontology biological process
Resource: http://www.geneontology.org/

Genes (14):
RAET1E HLA-B RAET1G AZGP1 HLA-E RAET1L HLA-C ULBP2 ULBP3 HLA-A HLA-G ULBP1 HLA-F HFE
